Signature: Breast_Yang08_47genes
Species: Homo sapiens
Database: GeneSigDB
Description: Supplementary Table 2. The genes in the 5 significant pathways which have more genes differentially expressed among the phenotype classes than expected by chance (sorted by p-values)
Tissue: Breast
Study organism: Human
Platform: Agilent_HumanGenome
Source paper: PMID 18794102, TableS21

Genes (34):
PTPN7 LCK JUN CAMK2G PTPRC PIK3CB CCR5 NFATC1 CD3D STAT5A ITGB2 CD2 CD28 GNAI1 ZAP70 MAP2K4 VAV1 MAPT FYN HLA-DRB1 GNGT1 ICAM1 LAT AGT MAPK1
SHC1 FOS THY1 CD3G JAK2 CXCR3 IL12RB2 GRB2 NFKBIA
